# abnormal vibrissa number

Organism: Mus musculus (genes given as human orthologs)
Source: Harmonizome dataset MPO Gene-Phenotype Associations
Set type: phenotype
Association: gene-phenotype associations from phenotyping studies of knockout mice
Measurement: association by various assays depending on phenotype

any anomaly in the number of the stiff hairs projecting from the face around the nose of most mammals which act as touch receptors (Mammalian Phenotype Ontology, MP_0009003)

Genes (8):
BMP7 EDA EDAR FGFR2 FOXC1 GLI3 HR SOX18

Link: http://www.informatics.jax.org/searches/Phat.cgi?id=MP:0009003
